Organism: Rattus norvegicus
Source: Gene Ontology annotations
Aspect: biological process
Evidence codes: ISO sequence orthology

Genes annotated directly (3):
- Mir214 (microRNA 214): involved in, ISO
- Mir221 (microRNA 221): involved in, ISO
- Pdgfb (platelet derived growth factor subunit B): involved in, ISO

GO term: positive regulation of vascular associated smooth muscle cell dedifferentiation
Any process that activates or increases the frequency, rate or extent of vascular smooth muscle cell dedifferentiation.
Identifier: GO:1905176
Synonyms: positive regulation of vascular smooth muscle cell dedifferentiation; up regulation of vascular smooth muscle cell dedifferentiation; up-regulation of vascular smooth muscle cell dedifferentiation; upregulation of vascular smooth muscle cell dedifferentiation
Parent terms: is a positive regulation of cellular process; is a positive regulation of developmental process; is a regulation of vascular associated smooth muscle cell dedifferentiation
Regulates: positively regulates vascular associated smooth muscle cell dedifferentiation
